Curated Gene Ontology annotations of one organism
Evidence codes: HDA high-throughput direct assay; ISS sequence or structural similarity

extracellular region (cellular component, GO:0005576)
- P86562 (Tachykinin-related peptide 6): located in, HDA PMID:19084564
- P86559 (Tachykinin-related peptide 3): located in, HDA PMID:19084564
- P86558 (Tachykinin-related peptide 2): located in, HDA PMID:19084564
- P86561 (Tachykinin-related peptide 5): located in, HDA PMID:19084564
- P86550 (Allatotropin-related peptide): located in, ISS
- P86560 (Tachykinin-related peptide 4): located in, HDA PMID:19084564
- P86557 (Tachykinin-related peptide 1): located in, HDA PMID:19084564

Organism: Acrosternum hilare
